# melanoma and neural system tumor syndrome

Organism: Homo sapiens
Source: Rat Genome Database disease ontology annotations
Evidence codes: EXP inferred from experiment; IAGP association of genotype and phenotype

A syndrome characterized by predisposition to cutaneous melanoma and neural tumor (typically astrocytomas) development that has material basis in heterozygous mutation in the CDKN2A gene on chromosome 9p21.3.

Genes annotated directly (1):
- CDKN2A (cyclin dependent kinase inhibitor 2A): EXP from CTD; IAGP from OMIM; IAGP from ClinVar PMID:10390011; 22 more

Identifier: DOID:0111511
Synonyms: cutaneous malignant melanoma and cerebral astrocytoma; melanoma-astrocytoma syndrome
Parent terms: is a autosomal dominant disease; is a melanoma; is a syndrome; is a malignant astrocytoma
